Set: Albuminuria
Species: Homo sapiens
Database: Harmonizome dataset CTD Gene-Disease Associations
Description: The presence of albumin in the urine, an indicator of KIDNEY DISEASES. (Experimental Factor Ontology, EFO_0004285)
Link: http://ctdbase.org/detail.go?type=disease&acc=MESH:D000419
Set type: disease
Association: gene-disease associations by manual literature curation
Measurement: association by literature curation

Genes (650):
MIR130A, CD38, REN, CASP1, AGT, NPHS1, CP, PTGS2, MIR155, GNAQ, SOD2, INS, IL6, MIR145, PYCARD, MIR424, ACE, NPHS2, NCK2, TNF, TSLP, LEPR, NCK1, GPC5, TGFB1,
CCL2, BCL2, CASP3, EDN1, BAX, RELA, NOS3, MMP2, MAPK3, NOS2, MAPK1, FN1, SERPINE1, VEGFA, ACTA2, IL1B, NPPB, NPPA, CAT, FAS, MMP9, FASLG, IFNG, TIMP1, COL1A1,
CYBA, SOD1, NCF1, FOS, VCAM1, ADIPOQ, CDKN1B, ALB, TP53, HMOX1, CCN2, NFKBIA, NFKB1, COL3A1, MYH7, MAPK8, ICAM1, MPO, CRP, TIMP2, CYBB, SPP1, APP, ABCB11, AKT1,
GSTP1, CASP9, AGTR1, HSPA5, ABCC2, IL10, CDKN1A, IGF1, IL4, ADRB1, PPARG, CLU, CXCL8, CCL5, JUN, MYC, AGTR2, PDGFB, CD36, SMAD3, VIM, COL1A2, RAC1, APOB, NFE2L2,
SLC22A1, GPX1, GPX3, FLT1, BCL2L1, GSK3B, CTNNB1, AVP, MMP13, LEP, MAPK9, CCL3, EGR1, STAT3, ABCB1, IL1A, ATP2A2, GJA1, SLC15A1, OLR1, THBS1, CXCL12, S100A6, PPARGC1A, PPARA,
BIRC2, F2, NOS1, ACE2, HSPD1, KDR, ABCA1, BIRC3, SLC22A2, PCNA, PRKCA, CYP2C8, CXCR4, CCNA2, LOX, KLF6, HGF, COL4A1, EDNRA, BAD, ABCC3, TLR4, APOE, NR3C1, MAPK14,
TGFBR2, DCN, RUNX2, CCND1, ACO2, DDIT3, PPP1R12A, TFRC, CASP8, BDNF, ABCC1, FOXO1, CEBPA, FASN, LPL, TNFSF10, ITGAM, NOX4, SLC2A4, IL2, BGLAP, DES, MKI67, CASP12, SMAD7,
RYR2, F3, CDK2, PLAT, APOA1, PTHLH, ATF3, CYP3A4, SPARC, CAV1, FABP4, NCF2, SREBF1, SLC12A3, TIMP3, CYCS, SLC22A4, UCP3, PLAU, KNG1, ABCC4, ANXA3, GCLC, CDK4, GHR,
HIF1A, CXCL1, GH1, ID1, GSN, G0S2, MYH6, VCAN, SDHA, PTGS1, MCM2, CYP1A1, ACADM, EIF4EBP1, FSHB, KLF2, HMGCR, BMP7, CFD, PARP1, MMP1, CASP4, XBP1, PLAUR, TOP2A,
G6PD, FBXO32, CCNB1, STAT1, ID2, GPT, CPT1A, RB1, C3, TF, AKT2, MME, CYP2C9, CREB1, SELP, PPARD, CEBPB, UCP2, EP300, CDK1, STAR, TNFAIP3, CSF1, VDAC1, S100A8,
GFAP, ITGB1, TH, PTK2, ANXA2, GSTA4, GEM, NR4A1, LHB, CHUK, DUSP10, TEK, TGM2, CYP11B2, IRS1, SLC15A2, TXNIP, SMAD2, COL6A3, CCND3, PRL, TNFRSF1A, LIF, GSTA2, SRC,
IL1RN, TGFB2, MAP2K1, HSPA8, IL12B, HSPE1, PCK1, IL18, LBP, NRF1, ITGA3, PTH1R, E2F1, LCN2, IGFBP1, ACHE, ETFB, GPC1, FOXO3, CPT2, CD14, CD44, PDK4, PRDX2, CCL7,
IGFBP5, TFAM, PECAM1, CTSD, FOSL1, HK2, KLF5, BDKRB2, STC2, ADIPOR1, HBEGF, PDGFRB, ABCG2, CD68, SLC22A7, GAS6, CXCL2, CDH1, ANGPT2, TNFSF11, PLA2G4A, IRS2, ANKRD1, CXCL10, TNFRSF11B,
BIRC5, CASP7, SERPINH1, HADH, SLC30A1, SP7, CCNE1, BBC3, PRKAA1, IGFBP3, GADD45A, JAK2, ATP5F1B, SIRT1, EGF, ROCK1, LDLR, SERPINB2, BDKRB1, TNC, SLC22A5, SLC39A8, ATP1A1, CCNB2, ANXA1,
NGF, EGFR, HIPK2, SLC25A20, CSF2, SLC2A1, CD80, SERPINE2, GCG, CCR2, BAK1, MGP, NR1H3, GSTM1, CRYAB, NAMPT, ADIPOR2, DGAT1, CENPA, VASP, FGF21, FHL2, EGLN3, EIF2AK3, XDH,
CCL11, INHBA, HRAS, F2R, HMGB1, ATF4, ACTB, RACGAP1, MFAP5, AQP3, XIAP, PMAIP1, SCARB1, SOD3, AGER, ALAD, SLC22A6, TPM1, BMP2, IGF1R, MIR146A, ENG, SLC2A2, MMP3, SLC3A2,
COL6A2, GADD45G, CFL1, NFKB2, S100A9, PDGFA, G6PC1, CYP7A1, AIFM1, HSP90AA1, GPAM, TNFRSF10B, HSPA1A, ALDH2, GAL, PIK3R1, ASS1, CCL20, FADS1, HSPA9, CALR, BMPR2, ADRB3, CD40, OGG1,
MSN, CASP6, GLUL, RAD51, MT1A, ABCG1, SLC20A1, GPNMB, HPSE, RAF1, HAVCR1, PTK2B, ADRB2, EPO, AGXT2, CYP1A2, RHOA, RARA, MTOR, NFIL3, CSRP3, AHR, CAMK2A, SCD, ALPI,
MT-CO1, MAP2K2, BCL2L11, PPL, HSD17B4, ACSL1, GRB10, CFLAR, DNMT1, MGLL, KIF20A, CXCL5, MYH10, HADHB, CFTR, TGFB3, HSF1, INSIG1, NPY, MCAM, MTR, DIABLO, HSPA1B, H2AX, ELN,
SERPINA3, VDR, CYP1B1, MAOA, AQP2, CKB, HNF4A, NDRG1, ACADL, TALDO1, POSTN, SELE, KLF4, BECN1, ARHGAP5, SGK1, FGF2, TNFRSF1B, IKBKB, LIPE, ITGA2, NQO1, CCND2, MAP2K3, B2M,
ITPR1, LGALS1, UBE2C, PNPLA2, HSPA1L, LTB, CTSB, KRAS, HPGD, SP1, GSTM3, GGT1, LYZ, ZFP36, MAP3K8, ALDH1A1, DUSP1, TTK, ITGB4, ECI1, ANPEP, SLC16A1, AQP1, TAGLN, ITGAV,
ETS2, HMGCS2, GNAS, FKBP5, FKBP1B, MYL2, RPS6KB1, ABCB4, BMP4, DSCC1, POR, NR1I2, GLS, CLGN, TJP1, SLC22A9, CHAT, TOMM20, FGF7, RETN, FKBP4, CYC1, NID2, SESN1, RGS4,
ERRFI1, RPS6, NFATC3, NBL1, ADCY7, MMUT, IL17RB, CTSS, SLC1A3, TYMS, MYL9, PPBP, HSDL2, ALOX5, ABCC6, ARG1, TMT1A, MT2A, GYS2, SLC25A32, RGS2, LDHA, RXRA, TXNRD1, CYP2D6,
ST3GAL1, PLA2G2A, SPHK1, SOX9, UCP1, ADAMTS1, SMIM14, LILRB3, CTF1, THBS2, CPT1B, IGFBP4, APEX1, IRAK2, ADM, HSPA2, ANXA5, EZR, IL33R, DKK1, TERT, UGT1A1, LDHB, IL1R2, FZD2,
MAP3K6, MYLK, PTH, CLDN1, TGFBR1, TXN, ASNS, PLN, CDKN2A, LXN, KLF10, NUSAP1, CYP3A5, S100B, MCM4, ERN1, PMP22, MMP12, BUB1, GUSB, CDC42, TRAF6, SIRPA, JUNB, PDK1,
GFRA1, EPOR, NR3C2, RAMP1, GDF15, PTEN, IL5, RET, ATP1B1, FST, TMSB4X, BUB1B, ESPL1, TNFAIP8, DYNLL1, ADRA1B, CALD1, TPI1, FADD, ASPH, APCDD1, ADRA1D, HSP90B1, UNG, ALPL
